Disease: interstitial lung disease
Species: Xenopus laevis
Database: Alliance of Genome Resources disease annotations
Description: A lung disease that is characterized by inflammation and altered lung interstitium compromising pulmonary function and often has symptom shortness of breath, dyspnea, and/or cough.
Identifier: DOID:3082
Synonyms: alveolitis; diffuse parenchymal lung diseases; ILD; interstitial lung diseases; interstitial pneumonia; interstitial pneumonias
Parent terms: is a connective tissue disease; is a lung disease
Child terms with annotated genes: interstitial lung disease 1 (1); autoimmune interstitial lung, joint, and kidney disease (2); pneumoconiosis (27); granulomatosis with polyangiitis (11); pulmonary sarcoidosis (59); idiopathic interstitial pneumonia (7); bronchiolitis obliterans (14); pulmonary fibrosis (100); extrinsic allergic alveolitis (22); Goodpasture syndrome (2)
Evidence codes: IEA electronic annotation

Associated genes (59):
- c4bpa.L (complement component 4 binding protein, alpha L homeolog): marker via orthology, IEA based on C4BPA (Hsa)
- il17rc.S (interleukin 17 receptor C S homeolog): marker via orthology, IEA based on IL17RC (Hsa)
- tnf.L (tumor necrosis factor L homeolog): implicated via orthology, IEA based on TNF (Hsa)
- kit.L (KIT proto-oncogene receptor tyrosine kinase L homeolog): marker via orthology, IEA based on KIT (Hsa)
- mpo.L (myeloperoxidase L homeolog): marker via orthology, IEA based on MPO (Hsa)
- cblb.L (Cbl proto-oncogene B, E3 ubiquitin protein ligase L homeolog): implicated via orthology, IEA based on CBLB (Hsa)
- cxcl10.S (C-X-C motif chemokine ligand 10 S homeolog): marker via orthology, IEA based on CXCL10 (Hsa)
- il4r.S (interleukin 4 receptor S homeolog): implicated via orthology, IEA based on IL4R (Hsa)
- chit1.S (chitinase 1 (chitotriosidase) S homeolog): marker via orthology, IEA based on CHIT1 (Hsa)
- cd28.L (CD28 molecule L homeolog): marker via orthology, IEA based on CD28 (Hsa)
- c3.S (complement C3 S homeolog): marker via orthology, IEA based on C3 (Hsa)
- c3.L (complement C3 L homeolog): marker via orthology, IEA based on C3 (Hsa)
- nos2.S (nitric oxide synthase 2 S homeolog): marker via orthology, IEA based on NOS2 (Hsa)
- hmox1.S (heme oxygenase 1 S homeolog): marker via orthology, IEA based on HMOX1 (Hsa)
- hmox1.L (heme oxygenase 1 L homeolog): marker via orthology, IEA based on HMOX1 (Hsa)
- nr3c1.S (nuclear receptor subfamily 3 group C member 1 S homeolog): marker via orthology, IEA based on NR3C1 (Hsa)
- cblb.S (Cbl proto-oncogene B, E3 ubiquitin protein ligase S homeolog): implicated via orthology, IEA based on CBLB (Hsa)
- ngf.L (nerve growth factor L homeolog): marker via orthology, IEA based on NGF (Hsa)
- ccr2.S (chemokine (C-C motif) receptor 2 S homeolog): marker via orthology, IEA based on CCR2 (Hsa)
- ap3b1.L (adaptor related protein complex 3 subunit beta 1 L homeolog): implicated via orthology, IEA based on AP3B1 (Hsa)
- abca3.S (ATP binding cassette subfamily A member 3 S homeolog): implicated via orthology, IEA based on ABCA3 (Hsa)
- sftpb.S (surfactant, pulmonary-associated protein B S homeolog): implicated via orthology, IEA based on SFTPB (Hsa)
- ctss.S (cathepsin S S homeolog): marker via orthology, IEA based on CTSS (Hsa)
- sftpb.L (surfactant, pulmonary-associated protein B L homeolog): implicated via orthology, IEA based on SFTPB (Hsa)
- mmp9.2.L (matrix metallopeptidase 9 gene 2 L homeolog): marker via orthology, IEA based on MMP9 (Hsa)
- sftpc.S (surfactant, pulmonary-associated protein C S homeolog): implicated via orthology, IEA based on SFTPC (Hsa)
- serpine1.L (serpin peptidase inhibitor, clade E (nexin, plasminogen activator inhibitor type 1), member 1 L homeolog): implicated via orthology, IEA based on SERPINE1 (Hsa)
- atm.L (ATM serine/threonine kinase L homeolog): implicated via orthology, IEA based on ATM (Hsa)
- ccr2.L (chemokine (C-C motif) receptor 2 L homeolog): marker via orthology, IEA based on CCR2 (Hsa)
- ctss.L (cathepsin S L homeolog): marker via orthology, IEA based on CTSS (Hsa)
- abca3.L (ATP binding cassette subfamily A member 3 L homeolog): implicated via orthology, IEA based on ABCA3 (Hsa)
- nos2.L (nitric oxide synthase 2 L homeolog): marker via orthology, IEA based on NOS2 (Hsa)
- sftpa1.L (surfactant protein A1 L homeolog): marker via orthology, IEA based on SFTPA1 (Hsa)
- hgf.L (hepatocyte growth factor L homeolog): implicated via orthology, IEA based on HGF (Hsa)
- il17rc.L (interleukin 17 receptor C L homeolog): marker via orthology, IEA based on IL17RC (Hsa)
- nos3.L (nitric oxide synthase 3 L homeolog): implicated via orthology, IEA based on NOS3 (Hsa)
- il18.L (interleukin 18 gene 1 L homeolog): marker via orthology, IEA based on IL18 (Hsa)
- sftpc.L (surfactant, pulmonary-associated protein C L homeolog): implicated via orthology, IEA based on SFTPC (Hsa)
- tgfb1.S (transforming growth factor beta 1 S homeolog): marker via orthology, IEA based on TGFB1 (Hsa) | implicated via orthology, IEA based on TGFB1 (Hsa)
- mmp9.2.S (matrix metallopeptidase 9 gene 2 S homeolog): marker via orthology, IEA based on MMP9 (Hsa)
- tnf.S (tumor necrosis factor S homeolog): implicated via orthology, IEA based on TNF (Hsa)
- tgfb1.L (transforming growth factor beta 1 L homeolog): implicated via orthology, IEA based on TGFB1 (Hsa) | marker via orthology, IEA based on TGFB1 (Hsa)
- kit.S (KIT proto-oncogene receptor tyrosine kinase S homeolog): marker via orthology, IEA based on KIT (Hsa)
- il18.S (interleukin 18 gene 1 S homeolog): marker via orthology, IEA based on IL18 (Hsa)
- hgf.S (hepatocyte growth factor S homeolog): implicated via orthology, IEA based on HGF (Hsa)
- cd28.S (CD28 molecule S homeolog): marker via orthology, IEA based on CD28 (Hsa)
- mpo.S (myeloperoxidase S homeolog): marker via orthology, IEA based on MPO (Hsa)
- cxcl10.L (C-X-C motif chemokine ligand 10 L homeolog): marker via orthology, IEA based on CXCL10 (Hsa)
- serpine1.S (serpin peptidase inhibitor, clade E (nexin, plasminogen activator inhibitor type 1), member 1 S homeolog): implicated via orthology, IEA based on SERPINE1 (Hsa)
- ngf.S (nerve growth factor S homeolog): marker via orthology, IEA based on NGF (Hsa)
- nr3c1.L (nuclear receptor subfamily 3 group C member 1 L homeolog): marker via orthology, IEA based on NR3C1 (Hsa)
- bdnf.S (brain-derived neurotrophic factor S homeolog): marker via orthology, IEA based on BDNF (Hsa)
- mif.L (macrophage migration inhibitory factor L homeolog): implicated via orthology, IEA based on MIF (Hsa)
- mmp9.S (matrix metallopeptidase 9 gene 1 S homeolog): marker via orthology, IEA based on MMP9 (Hsa)
- cxcl9.S (C-X-C motif chemokine ligand 9 S homeolog): marker via orthology, IEA based on CXCL9 (Hsa)
- tlr9.L (toll like receptor 9 L homeolog): marker via orthology, IEA based on TLR9 (Hsa)
- vtn.L (vitronectin L homeolog): marker via orthology, IEA based on VTN (Hsa)
- bdnf.L (brain-derived neurotrophic factor L homeolog): marker via orthology, IEA based on BDNF (Hsa)
- il4r.L (interleukin 4 receptor L homeolog): implicated via orthology, IEA based on IL4R (Hsa)

Further genes annotated to more specific terms (140):
cflar.L, serpine2.S, cat.2.L, cyp2k4.4.L, smad6.L, cat.3.S, tnc.L, cxcl8a.L, mmp1.L, smad2.L, ctla4.L, tert.L, cflar.S, twist1.L, cxcr3.S, tnfrsf1a.S, chrm3.L, twist1.S, hba1.L, hspa1a.L, cat.L, ada.S, ada.L, hspa1l.S, igfbp5.S,
il1b.L, cxcl8a.S, f3.L, il1b.S, smad6.2.L, igf1.L, cxcl14.L, copa.S, ephx1.L, cat.3.L, abop.L, edn1.L, egr1.S, top2a.L, ep300.L, ntrk1.L, cd40lg.S, apoa1.L, crp.L, ccr7.L, lta.L, brd4.L, ddr1.L, il10.S, crp.2.L,
cxcr3.L, il18r1.L, ntf3.L, tnc.S, vegfa.S, igf1.S, hba2.L, hba1.S, ccl5.S, mapt.S, parp1.L, ehmt2.L, alox5.S, gc.S, cd36.S, egr1.L, keap1.S, hspa1a.S, abo.2.L, dnm1l.L, vip.L, tnfrsf1a.L, ephx1.S, cd36.L, il10.L,
copa.L, apoa1.S, mtor.L, fgfr2.L, f3.S, cftr.L, cftr.S, tgfa.L, cdh1.L, alox5.L, vip.S, smad2.S, fgfr2.S, ep300.S, serpine2.L, ctla4.S, kif3a.L, abo.4.L, rora.L, slc40a1.L, ccl5.L, cd40lg.L, dnm1l.S, tgfa.S, lta.S,
cat.2.S, cyba.L, smad6.S, gstm1.S, akt1.S, ntrk2.S, ada.2.S, abo.3.L, cyba.S, ntrk1.S, ddr1.S, setd2.L, tlr2.S, ptgs2.S, tlr2.L, gstp1.L, vegfa.L, ptgs2.L, ccr7.S, akt1.L, crp.2.S, kif3a.S, keap1.L, setd2.S, rora.S,
mapt.L, edn1.S, ntrk2.L, ntf3.S, mmp3.L, slc40a1.S, cdh1.S, stat3.L, crp.4.L, mbl2.L, ace.L, brd4.S, hba2.S, mmp1.S, igfbp5.L
